TCF12 H1HESC HG19
Homo sapiens, ChEA3, ENCODE ChIP-seq library

Content: genes bound by the factor in one ENCODE ChIP-seq experiment

Putative targets (1058):
AADAT, AARS2, ABCA17P, ABCA3, ABHD12, ABHD13, ABHD8, ABR, ABTB2, ACOX3, ACOXL, ACP2, ADAM17, ADAM22, ADAMTS19, ADAMTS6, ADGRL2, ADGRV1, ADO, ADPRS, AFTPH, AGFG1, AGPS, AKAP10, AKAP9,
AKIP1, AKIRIN1, AKR1A1, ALCAM, ALDH7A1, ALG3, ALG5, ALG8, ALKBH2, AMIGO3, AMOTL2, ANAPC10, ANAPC13, ANGEL1, ANGPTL2, ANKRD11, ANKRD18DP, ANKS1A, ANP32B, AP1M2, AP2S1, AP3B1, AP4B1, AP5Z1, AQR,
ARF5, ARHGEF16, ARHGEF19, ARIH1, ARL6IP1, ARNT, ARSK, ASF1A, ASPSCR1, ATAD2, ATG14, ATL3, ATM, ATP13A2, ATP5MF, ATP5MF-PTCD1, ATP5MK, ATP6V0D1, ATR, ATRN, ATXN7L2, AURKAIP1, AXL, AZIN1, BATF2,
BAX, BBS10, BBS4, BCAS4, BCAT2, BCKDHB, BCL6B, BCRP2, BLOC1S1, BMS1P4, BNIP1, BOD1, BOD1L1, BOLL, BRMS1, BSCL2, BTF3L4, BTG1, BUD13, BUD23, C1QL4, C2CD5, CALB1, CALCOCO1, CALM1,
CAMK1D, CAMLG, CASZ1, CATSPERD, CBR4, CCDC126, CCDC142, CCDC159, CCDC167, CCDC43, CCDC59, CCDC87, CCDC88A, CCDC90B, CCN2, CCNC, CCNG2, CCNJ, CCNJL, CCS, CD274, CD63, CDC16, CDC73, CDH1,
CDH10, CDK4, CDKN2AIP, CECR3, CENPO, CEP135, CEP162, CEP350, CER1, CERKL, CFL1, CHAC1, CHD1L, CHD9, CHMP7, CHP1, CHRNB2, CIPC, CIRSR, CISD1, CITED2, CLDN1, CLDN19, CLDN3, CLDN4,
CLPB, CLTB, CLUL1, CMTR1, CNKSR3, CNN2, CNPY4, COA4, COASY, COL12A1, COL2A1, COMMD2, COMMD3, COMMD3-BMI1, COMMD4, COMTD1, COPS4, COPS7A, COX16, COX5A, COX7A2, CPNE4, CPSF1, CR2, CRBN,
CSRNP2, CTC1, CTNNB1, CTSC, CTU2, CUL4A, CUZD1, CWC25, CXADR, CXXC4, CYB561D1, CYP51A1, DARS1, DCAF10, DCAF5, DCLRE1B, DCP1A, DCP1B, DCTN5, DDX51, DDX55, DEPDC1B, DFFB, DHRS13, DHTKD1,
DHX33, DHX40, DHX8, DLL4, DLX5, DMAC2, DMAP1, DMTF1, DNA2, DNAAF10, DNAJB12, DNAJC11, DNAJC19, DNAJC8, DNAJC9, DNLZ, DNMT3A, DPY19L4, DR1, DRAP1, DRC3, DRG2, DSTYK, DYM, DYNC1I2,
DYNC2I1, DYNLT2, E2F6, EARS2, ECE2, ECI1, EDN1, EEF2, EFTUD2, EGR1, EHD3, EIF1AD, EIF1B, EIF1B-AS1, EIF2A, EIF2B4, EIF2D, EIF3D, EIF3E, EIF4A2, EIF4E2, EIPR1, ELF3, ELP2, EME2,
ENTPD8, ENY2, EPB41L5, EPCAM, EPG5, EPOR, ERCC1, ERI1, ERMP1, ERP29, ESF1, ESRP1, ESRP2, ETV5, EXD1, EXD3, EXOC2, EXTL3, F11R, F2RL1, FAF1, FAHD1, FAM133B, FAM13B, FAM151B,
FAM161B, FAM168A, FAN1, FASTKD1, FASTKD5, FBH1, FBP1, FBXO15, FBXO22, FBXO25, FBXO27, FBXO34, FBXW5, FEV, FEZF2, FGD4, FGD6, FGF9, FHIT, FIZ1, FLAD1, FNTA, FOS, FOXA1, FRS2,
FUCA2, FXR2, FYCO1, FZD2, G3BP1, G6PC3, GABPA, GAD2, GADD45G, GALNT14, GAN, GARIN5A, GAS5, GBA1, GCA, GEMIN7, GEMIN8P4, GFI1, GFOD3P, GGCX, GGT7, GIN1, GINS3, GIPC2, GNAL,
GNG3, GNPTG, GOLGA1, GOLGA4, GOT2, GPAM, GPATCH8, GPN3, GPR160, GPR37L1, GRHL3, GSR, GSTCD, GSTP1, GTF3C3, GUCY1A1, GUSB, GYG1, H1-0, H1-2, H1-3, H1-4, H2AC12, H2BC12, H2BC17,
H2BC5, H3C12, H3C6, H3C8, H4C13, H4C16, H4C2, H4C3, H4C4, H4C5, H4C6, H4C8, H4C9, HAGH, HCFC1R1, HDDC3, HEATR5A, HEBP2, HERC5, HES1, HIBADH, HIF1A, HIF1AN, HIGD2B, HINT1,
HINT3, HIPK1, HMBOX1, HMGB1, HMGCL, HMGN3, HMGN4, HNRNPA2B1, HNRNPH3, HNRNPM, HOTAIRM1, HOXA1, HOXC13, HOXD8, HPD, HSF2BP, HSP90AB1, HSPA14, HSPA2, HSPE1, HSPE1-MOB4, ID1, ID2, IER3, IER5L,
IFNAR1, IFT20, IFT38, IGHMBP2, IKZF3, IL17C, IL23A, IMP4, INO80B, INO80B-WBP1, INO80C, INTS12, INTS5, IPO13, IPO4, IRAG1-AS1, IRAK4, IRF2BPL, IRF6, IRF9, IRX2, JADE1, JMY, KAT6A, KAT7,
KBTBD4, KBTBD6, KCNK6, KCTD18, KCTD5, KDM1A, KDM4C, KHDRBS2, KLHDC10, KLHDC4, KLHDC7A, KLHL12, KLHL20, KLHL3, KLHL7, KLLN, KMT2E, KMT2E-AS1, KPNB1, KRI1, KRT18, KRT8, LAMC2, LAMP1, LAMTOR2,
LATS2, LDB1, LDHB, LEMD3, LETM1, LHX2, LIG4, LIMK2, LIN52, LIX1L, LONP1, LRR1, LRRC37A3, LRRC47, LRRC49, LRRC8D, LRRN1, LRRTM3, LRSAM1, LUC7L2, LYPLA2, LZTS2, MAN2C1, MAP3K13, MAP4,
MAP7, MAPK1IP1L, MAPKBP1, MARCHF6, MARCHF8, MARVELD2, MAX, MBLAC2, MCCC1, MCPH1, MDC1, MDM4, MED23, MED30, MED4, MEST, METTL1, METTL25B, METTL2A, METTL9, MFSD6L, MIR10A, MIR1469, MIR1539, MIR22,
MIR2277, MIR3917, MIR4492, MIR4521, MIR4530, MIR4651, MIR4697, MIR4708, MIR4738, MIR4754, MITD1, MKLN1, MKRN2, MMP2, MNAT1, MNS1, MNX1, MNX1-AS1, MOB3B, MORF4L1, MRPL21, MRPL24, MRPL3, MRPL30, MRPL33,
MRPL38, MRPL39, MRPL44, MRPL46, MRPL48, MRPL53, MRPL58, MRPS11, MRPS14, MRPS15, MRPS17, MRPS23, MRPS31, MTF2, MTG1, MTIF3, MTMR4, MTMR9, MTX1, MUS81, MYH10, NAALAD2, NABP1, NAE1, NAGPA,
NAPA, NCAM1, NCBP2, NCK1, NDC1, NDUFAF1, NDUFB7, NDUFS3, NDUFS7, NEAT1, NECAP2, NES, NEURL2, NEUROG3, NEXN, NID2, NKAPP1, NME1, NME1-NME2, NMNAT1, NOC3L, NOC4L, NOCT, NOL9, NOLC1,
NOP10, NOP53, NOXA1, NSG2, NSL1, NSUN5, NSUN6, NSUN7, NTNG1, NUCKS1, NUDCD1, NUDT13, NUDT17, NUF2, NUP205, NUP54, NUTF2, OBI1, OCIAD2, ODC1, OGDH, OPA1, ORMDL3, OSGIN2, OSR2,
OVOL2, PALB2, PALS1, PANK2, PARM1, PATJ, PAX2, PBLD, PC, PCBP1-AS1, PCBP2, PCCB, PCID2, PCOLCE, PCYT1A, PDCD2, PDCD4, PDE4A, PDE4DIP, PDE5A, PDIA5, PEDS1, PEDS1-UBE2V1, PES1, PEX13,
PFAS, PFKM, PGBD4, PGGT1B, PHF12, PHF21A, PIAS3, PIP4K2C, PIP4P1, PIP4P2, PIPOX, PKM, PKN3, PKNOX1, PLBD2, PLCB3, PLEKHA5, PLEKHA8, PLEKHF2, PLEKHM3, PLPP6, PMAIP1, PMPCB, PNO1, POLDIP3,
POLR1H, POLR2A, POLR3B, POLR3F, POR, POT1, POU2F1, POU4F3, PPA2, PPHLN1, PPID, PPIG, PPP2R5B, PRKAB2, PRKN, PRMT9, PROCA1, PRPF6, PRSS35, PSMA3, PSMB8, PSMD3, PSMD9, PTEN, PTGES3,
PTGS2, PTMA, PTPN4, PTRHD1, PUS7L, QPRT, QTRT1, R3HCC1, RAB14, RAB17, RAB19, RAB25, RAB3GAP2, RAB6A, RAB7A, RABGGTA, RAD9A, RAD9B, RAF1, RAI14, RANBP3, RASEF, RBBP6, RBL1, RBM15B,
RBM28, RBM34, RBM6, RBM7, RBMS2, RBPJ, RBSN, RDX, REPIN1, RFK, RFX4, RFXANK, RGS5, RHOC, RIF1, RIOK2, RMDN3, RMND1, RND1, RNF11, RNF141, RNF144B, RNF166, RNF213, RNF216,
RNF39, RNF43, RNU11, RNU4ATAC, RP9P, RPL12, RPL18, RPL26, RPL3, RPL41, RPLP0, RPPH1, RPS19, RPS20, RPS27, RPS7, RPS8, RPSA, RPUSD4, RRM1, RRP1, RRP1B, RSAD1, RSBN1, RSPO2,
RTKN2, SAAL1, SAR1B, SAV1, SCAF1, SCAF11, SCAND2P, SCAND3, SCG5, SCRN2, SCRN3, SDAD1, SDHAP3, SEC13, SEC14L1, SEC14L5, SEC22B, SEC62, SEMA3C, SEMA6A, SENP1, SERP1, SERPINB1, SERPINI1, SET,
SF3A3, SFPQ, SFR1, SFRP2, SFTA3, SH3BGRL2, SIGIRR, SIRAL1, SIX1, SIX5, SKA3, SKAP2, SKIC3, SLC15A3, SLC17A5, SLC20A1, SLC25A18, SLC25A32, SLC25A40, SLC25A51, SLC30A6, SLC33A1, SLC34A2, SLC35A3, SLC35A5,
SLC35D1, SLC36A1, SLC37A3, SLC38A7, SLC39A13, SLC39A6, SLC3A2, SLC4A2, SLC68A1, SLC7A11, SLC9A1, SLC9B1, SLF2, SMAP1, SMARCC2, SMG7-AS1, SMPDL3B, SNAI1, SNAI2, SNHG1, SNHG11, SNHG20, SNRNP35, SNRPB2, SNRPN,
SNX1, SNX17, SNX18, SNX4, SOCS5, SOX4, SP2, SPAG7, SPAG8, SPG11, SPHK2, SPINT2, SPNS1, SPRYD4, SRP19, SRRM3, SRSF4, SSBP2, ST7-AS1, STAG1, STAT1, STAT2, STEAP2, STIP1, STK17A,
STK25, STK3, STMN1, STRADA, STT3A, STX16, STX16-NPEPL1, STX18, STX18-AS1, SUMF1, SUPT4H1, SUPT5H, SVOP, SYCP2L, SYPL1, TACO1, TAF11, TAF8, TATDN2, TATDN3, TBC1D12, TBC1D19, TBCE, TBL3, TBX18,
TBX3, TBX6, TCF12, TCN2, TDRKH, TEAD3, TEFM, TENT5B, TESMIN, TET1, TFAP2A, TFAP4, TFPT, TFRC, TGDS, TGIF2, THAP1, THAP10, THBS1, THUMPD3, TIAM1, TIMM21, TLCD1, TLE3, TM2D3,
TM7SF3, TM9SF4, TMED4, TMEM101, TMEM106C, TMEM116, TMEM14C, TMEM179B, TMEM51, TMEM63C, TMEM79, TNFAIP1, TNKS, TOM1L1, TOR2A, TP53, TPD52L1, TPH2, TPRKB, TRAK2, TRAPPC2L, TRAPPC3, TRAPPC9, TRIM52, TRIM62,
TRIOBP, TRIP4, TRMT44, TRMT61B, TRNAU1AP, TSC1, TSC22D4, TSKU, TSLIG3B, TSPAN4, TSTD1, TTC23L, TTC33, TTC39B, TUBA4B, TUBB4B, TUBGCP3, TUFT1, TWIST1, TXNDC12, U2SURP, UACA, UBA6, UBA6-DT, UBALD1,
UBAP2, UBAP2L, UBE2B, UBE2F, UBE2F-SCLY, UBE2K, UBE3D, UBFD1, UBOX5, UCHL1, UCHL5, UGP2, ULK2, UNK, USE1, USP3, USP30, USP4, USP44, USPL1, UTP11, VAC14, VDAC3, VDR, VEZT,
VIL1, VPS26C, VPS33A, VPS36, VPS50, VPS72, VRK2, VSNL1, VTA1, VWA5A, WBP4, WDFY1, WDR11, WDR24, WDR31, WDR36, WDR53, WLS, WNT9A, WRNIP1, WTAP, WWP2, WWTR1-AS1, XKR7, XPO1,
XPOT, XRCC2, XRCC5, YTHDC1, YTHDF2, ZBBX, ZBTB4, ZC3H10, ZC3H6, ZC3H7B, ZCCHC4, ZCRB1, ZFAND5, ZFHX4, ZFP36L1, ZFP62, ZIC1, ZMPSTE24, ZNF106, ZNF133, ZNF148, ZNF205, ZNF251, ZNF26, ZNF260,
ZNF271P, ZNF276, ZNF282, ZNF326, ZNF354A, ZNF398, ZNF425, ZNF451, ZNF462, ZNF488, ZNF491, ZNF518A, ZNF546, ZNF552, ZNF554, ZNF571, ZNF613, ZNF646, ZNF664, ZNF668, ZNF763, ZNF771, ZNF814, ZNF84, ZNF843,
ZNF878, ZNHIT3, ZSCAN12, ZSCAN22, ZSCAN25, ZSCAN30, ZSCAN9, ZSWIM7
